Organism: Homo sapiens
Source: Harmonizome dataset TargetScan Predicted Nonconserved microRNA Targets
Set type: microRNA
Association: target gene-microRNA associations predicted using nonconserved miRNA seed sequences
Measurement: association by computational motif search

Genes (252):
ULBP1 ALKBH1 ZNF667 CALCRL DEUP1 OR10W1 GPR135 MTRR MTR CRYGS CIMIP6 KIDINS220 SPAG8 GBP5 PARP15 EIF5AL1 C12orf60 SPAG17 RNLS CD36 MRPL48 DPYD RGPD2 PNPLA1 CLDN20
ALG2 FEV RGPD1 SIK3 AQP2 TRIM40 NDUFB4 OLR1 RDH11 WDR72 MRPL42 ITGA6 SDR42E1 ACP3 HSP90AA1 EEFSEC OXGR1 DISC1 ZNF772 EDAR ARHGAP12 CTXN2 STAR TWSG1 TMEM52B
ZNF850 GAD2 STK33 DENND1A ZNF577 LMNA GSTM2 C10orf67 APRT RBM17 RNASEH2B ZNF248 SFRP4 ZFR2 LDB2 TUFM HOMER1 RIT1 HDHD2 PES1 MPV17L COMMD5 SNX7 ZMYND19 ZSWIM7
PTPMT1 ERAP2 SCARB1 HRNR CD300A CASP9 HTR2B DENND5A VPS35L SLC4A10 GTPBP2 TMEM114 LINC01565 SS18 LRCH2 TM4SF20 PDE1A PDE6C CEP19 VAMP5 TBX5 PTH SPIN4 INF2 GLB1
NSUN6 FKBP1A FADS1 SPESP1 CLEC1A ELAPOR1 MECOM F11 RAD51 SLC29A3 NLN SMC2 DPH5 ASB5 ZFAT PLAAT5 KLHL32 POLI GPR12 ECT2 FIGNL1 MMS22L DAB2 C18orf54 ELOVL5
MYOCD ARHGEF38 TMEM150A ANLN TOP3A GATAD1 ACSF2 KCNG3 MAP7D2 IL17B SYT16 CCDC137 CDK17 ADGRL4 CALHM4 DNAJB8 NEUROD4 RPAP3 PCDHB6 DNAJC30 STRBP ZNF585A DZIP1 FKBP7 SERPINA11
FRZB ZNF782 SCARA5 MKRN1 COL4A6 CATSPER2 CLN5 HIKESHI SSX3 FZD6 SSX5 GLYATL2 KLHDC9 VCPIP1 TRPC6 DPH6 PPFIA4 ANKRD36B INSIG2 CTSV TM6SF1 TMEM235 BAP1 CCNA1 TMPRSS11BNL
SYNPO2 RYK SSX2B RDH5 NSMCE3 PCDHAC1 SLC36A2 ITGB2 SSX4B HS3ST4 TPR TSPEAR C1orf174 ECPAS SSX4 FUCA2 TXNDC15 SSX1 DERL3 SSX2 EEF1E1 POLE3 MED14 C10orf105 LPAR6
RAB8B BDKRB2 PCDH11X C6orf89 FSTL1 TRPA1 CAV1 CDC14A DLD ZNF175 SERPINA5 MBD4 FLYWCH1 MAFF EXT1 ZNF480 LSMEM2 SIN3A AHNAK TBC1D24 TOP2A ZNF585B NR4A3 S1PR3 ZPBP
KLRG2 CLDN22 STX17 CDK13 SPMIP4 LEPR UBOX5 PDLIM3 MYRF LMLN PMAIP1 FYB1 EIF2B3 TMEM236 ODF2L PHKA1 RPP30 LUZP2 SYNGR1 BAALC CCDC198 C8orf34 PGM5 ANKRD44 NSMF
HOXA5 RBM4

Gene list: hsa-miR-1271
microRNA 1271. microRNAs (miRNAs) are short (20-24 nt) non-coding RNAs that are involved in post-transcriptional regulation of gene expression in multicellular organisms by affecting both the stability and translation of mRNAs. miRNAs are transcribed by RNA polymerase II as part of capped and polyadenylated primary transcripts (pri-miRNAs) that can be either protein-coding or non-coding. The primary transcript is cleaved by the Drosha ribonuclease III enzyme to produce an approximately 70-nt stem-loop precursor miRNA (pre-miRNA), which is further cleaved by the cytoplasmic Dicer ribonuclease to generate the mature miRNA and antisense miRNA star (miRNA*) products. The mature miRNA is incorporated into a RNA-induced silencing complex (RISC), which recognizes target mRNAs through imperfect base pairing with the miRNA and most commonly results in translational inhibition or destabilization of the target mRNA. The RefSeq represents the predicted microRNA stem-loop. [provided by RefSeq, Sep 2009] (NCBI Entrez Gene Database, 100302203)
Link: http://www.targetscan.org/cgi-bin/targetscan/vert_70/targetscan.cgi?mirg=hsa-miR-1271
